Organism: Homo sapiens
Source: DisGeNET, all sources
Class: Finding

Score 0.1 to 0.3 (13):
- APC (APC regulator of Wnt signaling pathway)
- BMPR1A (bone morphogenetic protein receptor type 1A)
- ENG (endoglin)
- SMAD4 (SMAD family member 4)
- MSH3 (mutS homolog 3)
- MUTYH (mutY DNA glycosylase)
- NTHL1 (nth like DNA glycosylase 1)
- POLD1 (DNA polymerase delta 1, catalytic subunit)
- POLE (DNA polymerase epsilon, catalytic subunit)
- PTEN (phosphatase and tensin homolog)
- AXIN2 (axin 2)
- GREM1 (gremlin 1, DAN family BMP antagonist)
- RNF43 (ring finger protein 43)

Disease: Adenomatous colonic polyposis
UMLS: C1868071
